Organism: Schizosaccharomyces pombe
Source: Gene Ontology annotations
Aspect: molecular function
Evidence codes: EXP inferred from experiment; IEA electronic annotation

Genes annotated directly (1):
- dus1: enables, EXP (part of tRNA dihydrouridine synthesis) PMID:34798057; IEA

GO term: tRNA-dihydrouridine16 synthase activity
Catalysis of the reaction: a 5,6-dihydrouracil16 in tRNA + NAD(P) = H+ + a uracil16 in tRNA + NAD(P)H.
Identifier: GO:0102262
Parent terms: is a tRNA dihydrouridine synthase activity
